# fatty-acyl-CoA synthase activity

Organism: Arabidopsis thaliana
Source: Gene Ontology annotations
Aspect: molecular function
Evidence codes: IDA direct assay

Catalysis of the reaction: acetyl-CoA + n malonyl-CoA + 2n NADH + 2n NADPH + 4n H+ = a long-chain acyl-CoA + n CoA + n CO2 + 2n NAD+ + 2n NADP+.

Genes annotated directly (2):
- AT4G05160 (AMP-dependent synthetase and ligase family protein): enables, IDA PMID:15677481
- AT5G63380 (AMP-dependent synthetase and ligase family protein): enables, IDA PMID:15677481

Identifier: GO:0004321
Synonyms: fatty acyl CoA synthase activity
Parent terms: is a acyltransferase activity, transferring groups other than amino-acyl groups
